oocyte growth
Bos taurus, Gene Ontology annotations

The developmental growth process in which an oocyte irreversibly increases in size over time by accretion and biosynthetic production of matter similar to that already present.

Identifier: GO:0001555
Parent terms: is a developmental process involved in reproduction; is a developmental cell growth; part of oocyte development
Aspect: biological process
Evidence codes: IEA electronic annotation

Genes annotated directly (2):
- KMT2D (lysine methyltransferase 2D): involved in, IEA
- DCAF13 (DDB1 and CUL4 associated factor 13): involved in, IEA
